SYT9
Homo sapiens, miEAA, miRTarBase mature

microRNAs (19):
- hsa-miR-1253
- hsa-miR-196a-5p
- hsa-miR-511-3p
- hsa-miR-6806-3p
- hsa-miR-4756-3p
- hsa-miR-100-3p
- hsa-miR-567
- hsa-miR-4711-3p
- hsa-miR-3171
- hsa-miR-3616-5p
- hsa-miR-297
- hsa-miR-3928-5p
- hsa-miR-6770-5p
- hsa-miR-651-3p
- hsa-miR-573
- hsa-miR-3919
- hsa-miR-1252-5p
- hsa-miR-4795-5p
- hsa-miR-127-5p
